# NCI-H1755

Organism: Homo sapiens
Source: Enrichr library DepMap WG CRISPR Screens Sanger CellLines 2019
Set type: genes whose CRISPR knockout reduces the fitness of a cancer cell line
Resource: https://depmap.org/

Genes (547):
ACAT1, ACO2, ACTB, ACTR1A, ACTR3, ACTR3C, ACTR5, ACTR8, ADH5, AHCYL1, AIFM1, AIRIM, ALG13, ALG5, ALG6, ALG8, ANAPC15, ANKMY2, ANLN, ANO3, AP3S1, APBB1IP, AQP12B, ARFRP1, ARHGAP11A,
ARHGAP11B, ARHGEF7, ARID4B, ARL5B, ARL8B, ARMCX5, ARPC2, ARPC3, ASCC3, ASF1A, ASH2L, ATMIN, ATP5PD, ATP5PF, ATP5PO, BARD1, BLM, BLOC1S2, BMPR1A, BORA, BORCS5, BRAF, BRAT1, BRD8, BTAF1,
BTF3, C12orf75, C19orf53, C1D, CAPRIN1, CBLL1, CBX3, CCAR1, CCDC144A, CCDC86, CCNB1, CCND3, CCS, CD86, CDAN1, CDC25B, CDCA2, CDCA5, CDK5RAP3, CDRT15, CDS2, CELSR2, CENATAC, CENPT, CEP192,
CEP44, CEPT1, CHD4, CHORDC1, CHTF18, CHTF8, CLASRP, CLDN1, CMTR1, CNGA1, CNOT1, CNOT9, COASY, COMMD3, COX19, CPSF4, CSK, CSTF1, CTU1, CYB5R4, DCAF15, DCP2, DCPH1, DDTL, DDX1,
DDX11, DDX17, DDX3X, DDX51, DDX55, DEFB103A, DEFB114, DERL1, DGCR6L, DHPS, DHX33, DIP2B, DIS3, DNAAF10, DNAJA1, DNAJB11, DNAJC9, DOCK7, DOHH, DOLPP1, DPAGT1, DPH1, DPY30, DRD5, DROSHA,
DYNLL1, EAF1, EAPP, EDC4, EEF1G, EEF2KMT, EFR3A, EIF4B, EIF4E2, EIF4ENIF1, EIF4G1, EIF4G2, ELAVL1, ELF2, ELMO2, ELP2, ELP5, ELP6, EMC2, EMC3, EMC7, ERCC6-PGBD3, ERGIC2, ESCO2, ETFRF1,
F8A3, FAAP24, FAM120A2P, FAM156A, FAM168A, FAM86C1P, FAM91A1, FCGR1A, FERMT2, FLCN, FMC1-LUC7L2, FNDC3B, FNTB, FPGS, GAR1, GART, GCSH, GFER, GIGYF2, GLRX3, GNB1L, GOLT1B, GSTT2B, GTF2H4, GTF3C5,
H2AC12, H2AC18, H2AC19, H2AC20, H2BC18, H3C15, H4C2, HASPIN, HBS1L, HEXIM1, HGS, HIKESHI, HMGB3, HNRNPA1L2, HNRNPA2B1, HNRNPM, HSCB, HSD17B12, HSP90B1, HUWE1, HYOU1, ICE2, IDH3A, IDI1, IGF1R,
IL1RAPL2, ILK, IMMT, IMPDH2, ING3, INO80B, INO80C, INTS12, INTS13, INTS14, INTS15, INTS5, IPO7, IPO9, ISY1-RAB43, ITGAV, ITGAX, ITGB5, KAT5, KCTD10, KCTD9, KIF18B, KIF2A, KLHL22, KMT2B,
KNSTRN, KRT86, KRTAP4-8, KRTAP9-2, KTI12, KXD1, LAGE3, LAMTOR4, LARP1, LCE3D, LCE5A, LCN1, LEMD2, LGALS9C, LIMS1, LIN28B, LIN37, LIN7C, LMNB1, LPCAT3, LSM10, LTF, LUM, LYZL2, MAEA,
MAGEA2, MAGED4, MAGED4B, MANF, MAP1LC3B, MARK2, MBIP, MBTPS1, MBTPS2, MCL1, MCMBP, MCPH1, MCTS1, MEAF6, MED1, MED26, MED8, MEIS3, MESD, METAP1, METAP2, MGA, MGAT1, MIS18BP1, MIX23,
MLST8, MMGT1, MMS19, MNAT1, MPPE1, MPRIP, MRGBP, MSL1, MSTO1, MTMR6, MYH9, NAA25, NACA, NCK1, NCKAP5L, NDC1, NDE1, NDOR1, NEK1, NELFA, NFE2L2, NFYB, NKAPD1, NMI, NOC4L,
NOP2, NOP9, NOTCH2NLA, NPHP3, NR2C2AP, NRAS, NSMCE2, NSMCE3, NUMA1, NUP35, NUP42, NUP58, OIP5, ORC3, ORC5, ORM1, OSBP, OSTC, OXA1L, PA2G4, PAK2, PAPOLA, PAPPA, PCBD2, PCM1,
PCNP, PDCD2, PDCL, PDS5B, PDZD8, PELO, PFDN1, PFDN5, PFN1, PGAM1, PGBD3, PGK1, PIGB, PIGK, PIGO, PIK3C3, PIK3R4, PIM1, PLA2G10, PLCZ1, PNMA6A, POC1A, POC1B-GALNT4, POLR1D, PPIE,
PPIL1, PPIP5K2, PPP1R15B, PPP2CA, PPP2R2A, PPP2R3C, PPP2R5C, PPP3CB, PRAC1, PRAME, PRDM10, PRKAR1A, PSMC5, PSMD8, PSMG2, PTBP1, PTDSS1, PTK2, PTMA, PTPN1, RAB1B, RAB5A, RAB7A, RAD52, RAD9A,
RANBP1, RANBP3, RAP1B, RAPGEF1, RBM10, RBM18, RBM4, REV3L, RFC1, RGPD1, RGPD2, RIC1, RILP, RIMBP3B, RNASEK, RNF103-CHMP3, RNF4, RNF8, RPAIN, RPN1, RPN2, RPRD1B, RPRD2, RPS6KA3, RRAGA,
RRAGC, RRP36, RSPH9, RTCB, RTRAF, RTTN, SAFB, SART1, SASS6, SCAF1, SCARF1, SCGB1C1, SDHD, SEC61B, SEC62, SEC63, SGO2, SHQ1, SKA3, SLC25A41, SLC33A1, SLC4A7, SNRPC, SNX6, SPAG5,
SPANXA2, SPCS1, SPINK14, SRC, SRF, SRP14, SRPRB, SRRM2, SRSF5, SRSF6, SSX1, SSX5, STAG2, STEEP1, STIL, STT3A, STX5, SUB1, SUCLA2, SUGT1, SUMO2, SUMO4, SURF6, SVBP, TACC3,
TADA2A, TAF2, TAF8, TAPT1, TAS2R46, TBC1D28, TBCC, TBP, TCEAL3, TCP11X2, TELO2, TFDP1, THAP12, THG1L, THOC6, TIAL1, TIMM22, TIMM29, TLN1, TMEM167A, TMEM258, TNFSF13, TNPO1, TNS3, TOE1,
TOP3B, TPRKB, TRA2B, TRAM1L1, TRIM48, TRIP13, TRMT10A, TRPM7, TSEN54, TSLIG3B, TUBB2B, TUBG2, TUT7, TVP23C-CDRT4, TYMS, UBA5, UBC, UBE2H, UBE2N, UBE2S, UFC1, UFL1, UFM1, UGP2, UNC45A,
URM1, UROD, USP14, USP36, USP7, USP8, UTP23, UTP3, VBP1, VCL, VDAC2, VEZT, VHL, VPS13D, VPS16, VPS29, VPS33A, VPS37A, VPS39, VPS41, VPS50, VPS53, VRK1, WAC, WDR24,
WDR26, WDR55, WDR7, WDR73, WDR74, WNT6, XCL1, XPO5, YEATS4, YPEL5, YWHAE, YY1, ZBTB41, ZC3H13, ZMAT2, ZMAT5, ZNF143, ZNF431, ZNF559, ZNF593, ZNF674, ZNF98
